lens fiber cell differentiation
Sus scrofa, Gene Ontology annotations

The process in which a relatively unspecialized cell acquires specialized features of a lens fiber cell, any of the elongated, tightly packed cells that make up the bulk of the mature lens in the camera-type eye. The cytoplasm of a lens fiber cell is devoid of most intracellular organelles including the cell nucleus, and contains primarily crystallins, a group of water-soluble proteins expressed in vary large quantities.

Identifier: GO:0070306
Synonyms: lens fibre cell differentiation
Parent terms: is a epithelial cell differentiation; part of lens development in camera-type eye
Child terms with annotated genes: lens fiber cell development (6)
Aspect: biological process
Evidence codes: IBA biological aspect of ancestor; IEA electronic annotation

Genes annotated directly (6):
- MAF (MAF bZIP transcription factor): involved in, IBA
- NF2 (NF2, moesin-ezrin-radixin like (MERLIN) tumor suppressor): involved in, IEA
- PITX3 (paired like homeodomain 3): involved in, IEA
- PLAAT3 (phospholipase A and acyltransferase 3): involved in, IBA
- SIX3 (SIX homeobox 3): involved in, IEA
- TDRD7 (tudor domain containing 7): involved in, IBA; IEA

Further genes annotated to more specific terms (6):
- PROX2 (prospero homeobox 2)
- EPHA2 (EPH receptor A2)
- ATF4 (activating transcription factor 4)
- TMOD1 (tropomodulin 1)
- PROX1 (prospero homeobox 1)
- BFSP1 (beaded filament structural protein 1)
